# calcitonin catabolic process (GO:0010816)

Organism: Mus musculus
Source: miEAA, GO Annotations indirect mature

microRNAs (6):
mmu-miR-24-3p mmu-miR-339-3p mmu-miR-466d-5p mmu-miR-466i-5p mmu-miR-466k mmu-miR-466l-5p
